Organism: Saccharomyces cerevisiae
Source: YeastCyc, ConsensusPathDB

Genes (2):
- FAS1 (tetrafunctional fatty acid synthase subunit FAS1)
- FAS2 (trifunctional fatty acid synthase subunit FAS2)

Pathway: fatty acid elongation -- saturated
